embryonic morphogenesis
Homo sapiens, miEAA, miRPathDB GO Biological process mature

microRNAs (68):
hsa-let-7a-3p, hsa-let-7b-3p, hsa-let-7f-1-3p, hsa-miR-101-3p, hsa-miR-124-3p, hsa-miR-128-1-5p, hsa-miR-130a-3p, hsa-miR-133a-5p, hsa-miR-133b, hsa-miR-135a-5p, hsa-miR-135b-5p, hsa-miR-138-5p, hsa-miR-140-5p, hsa-miR-141-3p, hsa-miR-144-3p, hsa-miR-145-5p, hsa-miR-146a-5p, hsa-miR-1471, hsa-miR-148a-3p, hsa-miR-152-3p, hsa-miR-181a-5p, hsa-miR-18a-5p, hsa-miR-196b-5p, hsa-miR-199a-3p, hsa-miR-199a-5p,
hsa-miR-200a-3p, hsa-miR-200b-3p, hsa-miR-200c-3p, hsa-miR-203a-3p, hsa-miR-205-5p, hsa-miR-206, hsa-miR-21-5p, hsa-miR-210-3p, hsa-miR-2110, hsa-miR-214-3p, hsa-miR-218-5p, hsa-miR-219a-5p, hsa-miR-22-3p, hsa-miR-221-3p, hsa-miR-223-3p, hsa-miR-29b-1-5p, hsa-miR-29b-3p, hsa-miR-300, hsa-miR-31-5p, hsa-miR-324-3p, hsa-miR-34a-5p, hsa-miR-34c-5p, hsa-miR-3618, hsa-miR-381-3p, hsa-miR-429,
hsa-miR-451a, hsa-miR-452-5p, hsa-miR-4666a-3p, hsa-miR-4667-5p, hsa-miR-4700-5p, hsa-miR-4782-3p, hsa-miR-491-5p, hsa-miR-5003-5p, hsa-miR-518c-3p, hsa-miR-624-3p, hsa-miR-663a, hsa-miR-6740-5p, hsa-miR-744-5p, hsa-miR-8089, hsa-miR-9-3p, hsa-miR-9-5p, hsa-miR-96-5p, hsa-miR-98-3p
